Organism: Homo sapiens
Source: MSigDB 2026.2.Hs, GO molecular function

Members (53):
- QSOX1 (quiescin sulfhydryl oxidase 1)
- PTGDS (prostaglandin D2 synthase)
- GPX8 (glutathione peroxidase 8 (putative))
- HSD3B2 (hydroxy-delta-5-steroid dehydrogenase, 3 beta- and steroid delta-isomerase 2)
- HSD3B1 (hydroxy-delta-5-steroid dehydrogenase, 3 beta- and steroid delta-isomerase 1)
- IDI2 (isopentenyl-diphosphate delta isomerase 2)
- ECHS1 (enoyl-CoA hydratase, short chain 1)
- IDI1 (isopentenyl-diphosphate delta isomerase 1)
- RPIA (ribose 5-phosphate isomerase A)
- PTGES (prostaglandin E synthase)
- TMX1 (thioredoxin related transmembrane protein 1)
- TPI1 (triosephosphate isomerase 1)
- FAHD2A (fumarylacetoacetate hydrolase domain containing 2A)
- PDIA6 (protein disulfide isomerase family A member 6)
- ECI2 (enoyl-CoA delta isomerase 2)
- TBXAS1 (thromboxane A synthase 1)
- ECI1 (enoyl-CoA delta isomerase 1)
- P4HB (prolyl 4-hydroxylase subunit beta)
- DDTL (D-dopachrome tautomerase like)
- ITGB3 (integrin subunit beta 3)
- CRELD2 (CRELD disulfide isomerase 2)
- PDIA2 (protein disulfide isomerase family A member 2)
- HYI (hydroxypyruvate isomerase (putative))
- ERP44 (endoplasmic reticulum protein 44)
- PTGES2 (prostaglandin E synthase 2)
- PDIA5 (protein disulfide isomerase family A member 5)
- EHHADH (enoyl-CoA hydratase and 3-hydroxyacyl CoA dehydrogenase)
- GSTA3 (glutathione S-transferase alpha 3)
- ECH1 (enoyl-CoA hydratase 1)
- MRI1 (methylthioribose-1-phosphate isomerase 1)
- FAHD1 (FAH domain containing oxaloacetate decarboxylase 1)
- GLRX2 (glutaredoxin 2)
- GPI (glucose-6-phosphate isomerase)
- TMX3 (thioredoxin related transmembrane protein 3)
- EBPL (EBP like)
- PDIA3 (protein disulfide isomerase family A member 3)
- PDILT (protein disulfide isomerase like, testis expressed)
- GSTA1 (glutathione S-transferase alpha 1)
- FAHD2B (fumarylacetoacetate hydrolase domain containing 2B)
- ENOX1 (ecto-NOX disulfide-thiol exchanger 1)
- CYP2S1 (cytochrome P450 family 2 subfamily S member 1)
- DCT (dopachrome tautomerase)
- CRELD1 (CRELD disulfide isomerase 1)
- PTGES3 (prostaglandin E synthase 3)
- EBP (EBP cholestenol delta-isomerase)
- DDT (D-dopachrome tautomerase)
- GPX7 (glutathione peroxidase 7)
- PTGIS (prostaglandin I2 synthase)
- HPGDS (hematopoietic prostaglandin D synthase)
- MPI (mannose phosphate isomerase)
- MIF (macrophage migration inhibitory factor)
- TXNDC5 (thioredoxin domain containing 5)
- PDIA4 (protein disulfide isomerase family A member 4)

Gene list: GOMF_INTRAMOLECULAR_OXIDOREDUCTASE_ACTIVITY
intramolecular oxidoreductase activity
Exact source: GO:0016860
